HS 1183
Homo sapiens, Harmonizome dataset CTD Gene-Chemical Interactions

Link: http://ctdbase.org/detail.go?type=chem&acc=C403900
Set type: chemical
Association: gene-chemical associations by manual literature curation
Measurement: association by literature curation

Genes (10):
- CCNA2 (cyclin A2)
- CCND1 (cyclin D1)
- CCNE1 (cyclin E1)
- CDK2 (cyclin dependent kinase 2)
- CDK4 (cyclin dependent kinase 4)
- CDK6 (cyclin dependent kinase 6)
- CDKN1A (cyclin dependent kinase inhibitor 1A)
- E2F1 (E2F transcription factor 1)
- PCNA (proliferating cell nuclear antigen)
- RB1 (RB transcriptional corepressor 1)
